Organism: Homo sapiens
Source: Harmonizome dataset Sanger Dependency Map Cancer Cell Line Proteomics
Set type: cell line
Association: gene-cell line associations by differential expression of genes across cell lines
Measurement: protein expression by mass spectrometry

Higher abundance (98):
AASS, ACO1, ACSS3, ADGRG2, ANKRD54, ANTXR1, APOE, ARFGEF3, ATF2, C11orf58, CAMSAP1, CAPRIN1, CD74, CD99, CDC37L1, CDH11, CDON, CLIP2, CLTA, COG2, CPVL, DDX51, DMAP1, DNAJC9, DPP7,
EFNB1, EMILIN1, EPB41, EPM2AIP1, EVPL, EXOC8, FARP1, FCGRT, FN1, FOXK2, FTSJ1, FUS, G3BP2, GLG1, GLS, HOXD13, HTT, IRS1, ITGA2, IWS1, JPH1, KDSR, KIAA1217, KIFC3, KRT5,
LEO1, MAPT, NDUFB6, NEGR1, NENF, NFU1, NQO2, PET117, PHF23, POU6F2, PPP6C, PREB, PTPN13, RAB2B, RAPH1, RBM45, RIF1, RPGRIP1L, RYBP, SAP130, SBF1, SH3GL3, SIDT1, SIRPA, SLC5A6,
SMC5, SNRPA, SNX18, SORBS3, SPAG5, SRPK2, SUGT1, TAF6, TMLHE, TPM3, TRIM25, TRIP6, TRIT1, TSPAN13, TTYH3, TUBB4A, UGT3A2, WTAP, ZC3H13, ZC3H4, ZMYND11, ZNF692, ZWILCH

Lower abundance (97):
NUP37, MLXIPL, GALE, CA12, PTPMT1, ATP1B1, B3GALT6, CCDC71L, CKS2, ZCCHC9, NOL9, ARFGEF1, SESN2, NDUFAF7, MED6, CLCN6, TYMS, ALAD, TATDN1, ANKH, TRMT61A, AQR, ZNF532, HSPA12A, ITGA3,
ING5, RCL1, ZBTB48, SETD3, KRR1, SPCS3, ARHGAP35, AFG2B, THOC5, TMTC3, POP4, DNAJC16, ZNF385A, DEDD2, CLP1, TBC1D10A, UNG, ZBTB40, LRRC7, TRIM27, THUMPD3, PRPF38A, SLC25A4, BSDC1, SIRT6,
SSH3, RRP7A, IFIT5, MDC1, NUP160, CYB5R1, SMPD1, WDR27, GFM2, ARFIP2, CD40, NUDT16, DHRS7B, KRT2, IMP4, GEMIN8, MYCBP, PVOP2, FAH, CMAS, GLTP, PPP2R1B, DSTYK, ABCC6, MRPS10,
PTPN12, IL6ST, PNISR, BRIX1, PUM3, ANTXR2, RAI1, NOL6, METTL16, GPAA1, DNLZ, PLEKHM1, RRN3, NOL8, ASPM, UBE2D3, NOA1, STAG2, CRMP1, DHX15, BCL7C, SGPL1

Gene list: ES4
cell line derived from bone (Catalogue of Somatic Mutations In Cancer)
Link: https://cellmodelpassports.sanger.ac.uk/passports/SIDM00264
